Organism: Mus musculus
Source: miEAA, GO Annotations indirect mature

microRNAs (45):
mmu-miR-1195, mmu-miR-122-5p, mmu-miR-126a-5p, mmu-miR-149-5p, mmu-miR-181a-5p, mmu-miR-181b-5p, mmu-miR-181c-5p, mmu-miR-181d-5p, mmu-miR-1904, mmu-miR-1968-5p, mmu-miR-291a-5p, mmu-miR-291b-5p, mmu-miR-298-5p, mmu-miR-3058-5p, mmu-miR-3074-1-3p, mmu-miR-3082-5p, mmu-miR-3089-5p, mmu-miR-3097-3p, mmu-miR-324-3p, mmu-miR-328-3p, mmu-miR-331-3p, mmu-miR-335-5p, mmu-miR-3473c, mmu-miR-3473d, mmu-miR-3474,
mmu-miR-409-3p, mmu-miR-455-5p, mmu-miR-466b-5p, mmu-miR-466c-5p, mmu-miR-466g, mmu-miR-466o-5p, mmu-miR-486a-5p, mmu-miR-486b-5p, mmu-miR-509-5p, mmu-miR-511-3p, mmu-miR-544-3p, mmu-miR-568, mmu-miR-665-3p, mmu-miR-673-3p, mmu-miR-674-5p, mmu-miR-709, mmu-miR-717, mmu-miR-759, mmu-miR-804, mmu-miR-876-5p

microRNA set: MHC class I peptide loading complex (GO:0042824)
